# H3K79me2_CD14-positive monocyte_hg19_1 (part 2 of 2)

Organism: Homo sapiens
Source: Harmonizome dataset ENCODE Histone Modification Site Profiles
Set type: histone modification site profile
Association: gene-histone modification site profile associations by modification of histone near gene in cell line
Measurement: histone DNA-binding by ChIP-seq

Genes, continued:
MTRNR2L3, MTRNR2L8, MTURN, MTX1, MTX2, MUL1, MUM1, MUS81, MUTYH, MVB12A, MVD, MYBBP1A, MYBL1, MYBL2, MYDGF, MYH7B, MYL12B, MYL6, MYL6B, MYLK-AS1, MYNN, MYO15B, MYPOP, MZT2A, MZT2B,
N4BP2, N4BP2L1, NAA10, NAA38, NAA80, NABP1, NADK2, NAE1, NAGA, NAGK, NAGLU, NAGPA, NANP, NAPRT, NARF, NAXE, NBAS, NBEAL1, NBPF1, NBPF15, NBR1, NBR2, NCAPD3, NCF1, NCF1C,
NCKIPSD, NCLN, NDOR1, NDRG3, NDST1, NDUFA1, NDUFA13, NDUFA2, NDUFA3, NDUFA5, NDUFA7, NDUFAF1, NDUFAF3, NDUFAF5, NDUFAF7, NDUFAF8, NDUFB4, NDUFB5, NDUFB7, NDUFB8, NDUFB9, NDUFS5, NDUFS7, NDUFV1, NECAB3,
NECTIN1, NECTIN2, NEDD4L, NEGR1, NEK1, NEK11, NEK2, NEK3, NEK4, NELFB, NEMP1, NENF, NEU1, NEU3, NEURL2, NEURL4, NFAT5, NFATC2IP, NFKB2, NFKBIA, NFKBIB, NFKBID, NFRKB, NFU1, NFXL1,
NGDN, NGLY1, NHLRC1, NHP2, NHSL3, NICOL1, NIPAL3, NIPSNAP2, NIPSNAP3A, NISCH, NIT2, NKAP, NKAPD1, NKAPP1, NKIRAS1, NLE1, NLRC4, NLRX1, NME1, NME1-NME2, NME2, NME4, NME6, NMI, NMRAL1,
NMRAL2P, NNAT, NOB1, NOC2L, NOC3L, NOC4L, NOL11, NOL12, NOL6, NOL8, NOL9, NOP16, NOP53, NOP56, NOXA1, NPEPPS, NPHP3, NPHP3-ACAD11, NPHP3-AS1, NPL, NPRL3, NQO2, NR1H2, NR1H3, NR2C1,
NR2C2AP, NR2F6, NSA2, NSDHL, NSMCE1, NSMCE2, NSMCE3, NSMCE4A, NSUN2, NSUN5, NSUN6, NT5C, NT5DC1, NTAN1, NTAQ1, NTHL1, NTPCR, NUB1, NUBP1, NUBPL, NUCB1, NUCLEOLIN, NUDC, NUDCD1, NUDCD2,
NUDT15, NUDT16L1, NUDT18, NUDT19, NUDT21, NUDT22, NUDT6, NUF2, NUFIP1, NUP107, NUP133, NUP188, NUP214, NUP37, NUP88, NUP98, OARD1, OAS3, OASL, OAZ1, OAZ3, OCEL1, OCIAD1, ODAD3, ODF2,
ODF2L, ODR4, OFD1, OGFOD2, OGFOD3, OGFR, OGG1, OLIG1, OMA1, OPA3, OPHN1, OPRL1, OR52W1, ORAI2, ORC1, ORC2, ORC4, ORMDL1, ORMDL3, OS9, OSBPL3, OSBPL7, OSCAR, OSGEP, OSM,
OST4, OSTM1, OTUB1, OTUD5, OTUD6B, OTULIN, OVCA2, OXCT1, OXLD1, OXNAD1, OXSM, P2RX3, P2RY11, P2RY12, P3H1, P4HB, PA2G4, PA2G4P4, PAAF1, PABIR1, PABPN1, PACRGL, PAK1IP1, PAK4, PALS2,
PAN2, PAQR3, PAQR4, PAQR7, PARD6A, PARP14, PARP16, PARP2, PARP3, PARP6, PARP9, PARPBP, PARS2, PARVG, PASK, PAXIP1, PAXX, PBRM1, PCBD2, PCCA, PCCB, PCED1A, PCED1B, PCGF1, PCGF5,
PCGF6, PCID2, PCIF1, PCLAF, PCNX2, PCOTH, PCSK7, PCYOX1L, PCYT2, PDCD5, PDCD7, PDE4DIP, PDE6D, PDIK1L, PDK1, PDK2, PDLIM2, PDPR, PDRG1, PDXDC2P-NPIPB14P, PDZD11, PDZD7, PEA15, PEAK1, PEAK3,
PEBP1, PECAM1, PECR, PEMT, PER1, PET100, PET117, PEX1, PEX10, PEX11B, PEX12, PEX16, PEX19, PEX26, PEX3, PEX39, PEX6, PEX7, PFAS, PFDN5, PFKM, PFN4, PGAM5, PGAP1, PGAP2,
PGAP6, PGP, PGPEP1, PHB1, PHB2, PHETA1, PHETA2, PHF11, PHF13, PHF19, PHF7, PHKG2, PHPT1, PI4K2A, PI4K2B, PIAS3, PIDD1, PIERCE1, PIGF, PIGH, PIGM, PIGO, PIGQ, PIGS, PIGT,
PIGU, PIGY, PIGZ, PIH1D1, PIH1D2, PIK3IP1, PIK3R2, PILRB, PIM2, PIM3, PIMREG, PIN1, PIN4, PINK1, PIP4K2C, PITPNM1, PITRM1, PIWIL4, PJVK, PKD1, PKMYT1, PKNOX1, PLA2G12A, PLA2G15, PLAA,
PLBD2, PLCB3, PLCL1, PLCXD1, PLD3, PLD4, PLEKHA8, PLEKHG4, PLEKHJ1, PLEKHM1P1, PLEKHM3, PLGRKT, PLIN2, PLIN3, PLK3, PLK4, PLOD1, PLOD3, PLPBP, PLPP5, PLPP6, PLPPR3, PLRG1, PLSCR3, PM20D2,
PMAIP1, PMEL, PMM1, PMPCA, PMS1, PMS2, PMS2P1, PMS2P3, PMS2P4, PNPLA4, PNPLA6, PNPLA7, PNPO, POC1A, PODNL1, POFUT2, POFUT4, POGLUT1, POGLUT3, POLD1, POLD2, POLD4, POLDIP2, POLE, POLE2,
POLE3, POLH, POLL, POLR1A, POLR1B, POLR1C, POLR1D, POLR1E, POLR1H, POLR2C, POLR2E, POLR2F, POLR2G, POLR2H, POLR2I, POLR2J, POLR2J3, POLR2J4, POLR2K, POLR2L, POLR2M, POLR3A, POLR3C, POLR3D, POLR3F,
POLR3G, POLR3K, POLRMT, POM121, POM121C, POMT1, POMT2, POMZP3, POP1, POP4, POP5, POP7, PORCN, PPAN, PPAN-P2RY11, PPARA, PPARD, PPCS, PPDPF, PPIA, PPIB, PPIE, PPIL6, PPM1H, PPM1L,
PPME1, PPOX, PPP1CA, PPP1R14B, PPP1R16B, PPP1R26, PPP1R3D, PPP1R7, PPP2R1B, PPP2R3B, PPP2R3C, PPP2R5B, PPP4C, PPP6R2, PQBP1, PRADC1, PRDM15, PRDX1, PRDX4, PRDX5, PRDX6, PREB, PRELID2, PRELID3A, PREPL,
PRICKLE3, PRICKLE4, PRIM1, PRIM2, PRKAB1, PRKAG1, PRKAR1B, PRKAR2A, PRKCA, PRKCI, PRKCQ, PRKCSH, PRKD2, PRKRA, PRKRIP1, PRMT1, PRMT3, PRMT5, PRMT6, PRMT7, PRORP, PROSER3, PRPF31, PRPF38A, PRPF6,
PRPF8, PRPSAP1, PRR12, PRR7, PRSS57, PRTN3, PRXL2A, PRXL2B, PSENEN, PSMB10, PSMB3, PSMB4, PSMB5, PSMB6, PSMC1, PSMC3IP, PSMC4, PSMC5, PSMD13, PSMD2, PSMD3, PSMD8, PSME2, PSME3, PSME3IP1,
PSMG1, PSMG3, PSMG4, PSPC1, PSPH, PSRC1, PTCD1, PTCD3, PTDSS2, PTER, PTGES2, PTGIR, PTGS1, PTGS2, PTMA, PTMS, PTOV1, PTPDC1, PTPN18, PTTG1, PTTG3P, PTX3, PTX4, PUS1, PUSL1,
PVR, PWP1, PXMP2, PXMP4, PXYLP1, PYCR2, PYCR3, QARS, QDPR, QNG1, QPCTL, QPRT, R3HCC1, RAB11FIP3, RAB28, RAB29, RAB30, RAB33A, RAB34, RAB39A, RAB3A, RAB4B, RAB4B-EGLN2, RAB5B, RABEP2,
RABEPK, RAD1, RAD23A, RAD51, RAD51B, RAD51C, RAD51D, RAD54B, RAD54L, RAD54L2, RAD9A, RAE1, RALGAPA1, RAMAC, RAN, RANBP1, RANGRF, RARS1, RASAL3, RASSF7, RAVER1, RBAK, RBAK-RBAKDN, RBBP4, RBBP7,
RBBP9, RBFA, RBIS, RBM15B, RBM19, RBM22, RBM23, RBM3, RBM41, RBM42, RBM43, RBM45, RBM48, RBM8A, RBMS2, RBMX2, RBSN, RCBTB1, RCC1L, RCE1, RCN2, RCOR3, RDH11, RDH14, RECQL,
RECQL4, REEP4, RELB, RENBP, RETN, RETREG1, RETREG2, RETSAT, REX1BD, REXO2, RFC3, RFC4, RFC5, RFNG, RFX1, RFX2, RFX3, RFX5, RFXANK, RGPD5, RGPD8, RGS19, RGS2, RGS5, RHBDD1,
RHBDD2, RHNO1, RHOB, RHOBTB3, RHOT2, RHPN1, RHPN1-AS1, RIC8A, RIC8B, RIDA, RIMKLB, RIN1, RING1, RINL, RINT1, RIPK3, RITA1, RLIG1, RMDN1, RMDN3, RMI2, RMND5A, RMND5B, RNASE2, RNASE3,
RNASEH1, RNASEH2A, RNF103-CHMP3, RNF113A, RNF115, RNF123, RNF125, RNF144A, RNF187, RNF213, RNF214, RNF216P1, RNF217, RNF25, RNF26, RNF31, RNF40, RNF44, RNFT1, RNU11, RNU6ATAC, ROCK1P1, RP9P, RPA1, RPAIN,
RPAP1, RPAP2, RPAP3, RPL10, RPL10A, RPL12, RPL13, RPL13A, RPL13AP5, RPL13AP6, RPL15, RPL17, RPL17-C18orf32, RPL18, RPL18A, RPL19, RPL21, RPL21P28, RPL22, RPL22L1, RPL23A, RPL23AP53, RPL23AP64, RPL24, RPL26L1,
RPL27, RPL27A, RPL29, RPL34, RPL35, RPL37A, RPL6, RPL8, RPL9, RPLP0, RPLP1, RPLP2, RPP25L, RPP30, RPPH1, RPS11, RPS12, RPS13, RPS15, RPS16, RPS2, RPS21, RPS23, RPS25, RPS26,
RPS27A, RPS27L, RPS28, RPS5, RPS6, RPS6KB2, RPS8, RPS9, RPUSD1, RPUSD2, RPUSD3, RRAGA, RRN3, RRN3P1, RRN3P2, RRN3P3, RRP1, RRP15, RRP36, RRP7A, RRP7BP, RRP9, RSAD1, RSPH3, RSPRY1,
RTEL1, RTEL1-TNFRSF6B, RTL10, RTL6, RTL8A, RTL8C, RTN1, RTP4, RTRAF, RTTN, RUFY4, RUNDC1, RUSC1, RUSC1-AS1, RUSF1, RUVBL1, RUVBL2, RWDD2A, RWDD2B, RWDD3, RXFP4, RXYLT1, S100A2, S100A4, S100A5,
S100A8, S100A9, S100P, S100PBP, SAAL1, SAC3D1, SAMD1, SAMD10, SAMD13, SAMD9, SAMD9L, SAMM50, SANBR, SAP30L, SAPCD2, SARS2, SART1, SASS6, SAT1, SAT2, SATB1, SAXO6, SAYSD1, SBDS, SBDSP1,
SBNO1, SCAF1, SCAMP3, SCAND1, SCAPER, SCARF1, SCARNA1, SCARNA11, SCARNA15, SCARNA16, SCARNA2, SCARNA22, SCARNA6, SCCPDH, SCLY, SCO1, SCRIB, SCRN1, SCYL1, SDC4, SDCBP2, SDHAF1, SDHAF3, SDHAF4, SDHAP1,
SDHAP2, SDHC, SDHD, SEC11C, SEC14L1, SEC24A, SEC61A2, SEC61B, SEC61G, SECTM1, SEH1L, SELENOK, SELENON, SELENOO, SELENOS, SELENOW, SEMA3C, SEMA4A, SENP1, SENP8, SEPHS2, SEPTIN7P2, SERAC1, SERGEF, SERINC4,
SERTAD1, SERTAD3, SESN1, SESN2, SET, SETDB1, SF3A2, SF3A3, SF3B2, SF3B4, SF3B5, SF3B6, SFI1, SFMBT1, SFR1, SFSWAP, SFXN2, SFXN3, SFXN4, SGF29, SGO1, SGPP1, SGSH, SH2B1, SH2D6,
SH3BP1, SH3GLB2, SHC1, SHFL, SHISA5, SHKBP1, SHLD1, SHMT2, SHPK, SHQ1, SHROOM1, SIDT2, SIGLEC10, SIGLEC12, SIGLEC14, SIGMAR1, SIKE1, SIN3A, SIN3B, SIPA1L3, SIRPD, SIRT2, SIRT5, SIRT6, SKA1,
SKIC3, SLAMF7, SLC10A7, SLC12A4, SLC16A1, SLC16A13, SLC16A6, SLC17A5, SLC18A1, SLC22A5, SLC25A10, SLC25A12, SLC25A14, SLC25A16, SLC25A17, SLC25A20, SLC25A22, SLC25A35, SLC25A39, SLC25A42, SLC25A43, SLC25A45, SLC25A46, SLC25A5, SLC25A5-AS1,
SLC25A53, SLC25A6, SLC26A11, SLC26A6, SLC27A1, SLC29A1, SLC2A4RG, SLC2A5, SLC30A6, SLC30A7, SLC35A2, SLC35A3, SLC35A4, SLC35B1, SLC35D4, SLC35E2B, SLC35E3, SLC35G1, SLC37A3, SLC38A5, SLC38A6, SLC38A7, SLC38A9, SLC39A3, SLC39A6,
SLC3A2, SLC44A2, SLC46A3, SLC49A3, SLC4A1AP, SLC4A2, SLC52A2, SLC5A6, SLC60A2, SLC61A1, SLC66A1, SLC66A3, SLC67A1-AS, SLC67A2, SLC68A1, SLC7A5, SLC7A6OS, SLC9A6, SLC9A7P1, SLC9A8, SLC9B2, SLFN5, SLU7, SLX4IP, SMARCAL1,
SMARCD1, SMARCD2, SMARCD3, SMC2, SMG5, SMG6, SMG8, SMIM10, SMIM11, SMIM12, SMIM15, SMIM26, SMIM29, SMPD1, SMPD2, SMPD4, SMTN, SMUG1, SMYD4, SMYD5, SNAI1, SNAP47, SNAPC2, SNAPC4, SNAPIN,
SNF8, SNHG1, SNHG11, SNHG12, SNHG20, SNHG32, SNHG7, SNHG8, SNORA10, SNORA11B, SNORA12, SNORA13, SNORA15, SNORA16A, SNORA16B, SNORA17A, SNORA17B, SNORA24, SNORA26, SNORA27, SNORA28, SNORA2A, SNORA2B, SNORA31, SNORA33,
SNORA3A, SNORA3B, SNORA4, SNORA44, SNORA47, SNORA51, SNORA52, SNORA55, SNORA58, SNORA5A, SNORA5B, SNORA5C, SNORA6, SNORA60, SNORA61, SNORA63, SNORA64, SNORA65, SNORA66, SNORA68, SNORA69, SNORA70, SNORA71A, SNORA71C, SNORA71E,
SNORA72, SNORA75, SNORA7A, SNORA7B, SNORA80A, SNORA80B, SNORA81, SNORA84, SNORD100, SNORD101, SNORD102, SNORD105, SNORD105B, SNORD110, SNORD126, SNORD138, SNORD139, SNORD15B, SNORD1C, SNORD2, SNORD20, SNORD21, SNORD25, SNORD26, SNORD27,
SNORD28, SNORD29, SNORD30, SNORD32A, SNORD33, SNORD34, SNORD35B, SNORD37, SNORD38A, SNORD38B, SNORD42B, SNORD44, SNORD45B, SNORD46, SNORD47, SNORD48, SNORD49A, SNORD4A, SNORD50A, SNORD50B, SNORD52, SNORD53, SNORD54, SNORD55, SNORD58A,
SNORD58B, SNORD58C, SNORD65, SNORD68, SNORD72, SNORD73A, SNORD74, SNORD75, SNORD76, SNORD77, SNORD78, SNORD79, SNORD80, SNORD82, SNORD83A, SNORD87, SNORD88A, SNORD88B, SNORD88C, SNORD9, SNORD92, SNORD98, SNORD99, SNRNP25, SNRNP48,
SNRPD2, SNRPD3, SNRPE, SNRPF, SNTB2, SNUPN, SNURF, SNX15, SNX21, SNX24, SNX32, SNX33, SNX8, SNX9, SOCS4, SOCS7, SOD1, SORBS3, SORD, SOWAHD, SP4, SPAG5, SPAG5-AS1, SPAG7, SPAG8,
SPARC, SPATA13, SPATA7, SPATS2, SPC24, SPCS1, SPHK2, SPICE1, SPIN2B, SPIN4, SPINDOC, SPINT1, SPINT2, SPMIP4, SPOUT1, SPPL2B, SPRED1, SPRTN, SPRYD3, SPRYD4, SPRYD7, SPTAN1, SQLE, SRD5A1, SRD5A3,
SREBF1, SRFBP1, SRGAP2B, SRM, SRP14, SRP68, SRP72, SRR, SRRD, SRSF8, SRXN1, SSBP2, SSBP3, SSNA1, SSPOP, SSR4, SSRP1, ST13, ST20, ST20-AS1, ST20-MTHFS, ST6GALNAC6, STAB1, STAG3L4, STAMBPL1,
STARD4, STARD5, STAT6, STBD1, STEAP3, STEAP4, STEEP1, STING1, STK11, STK11IP, STK25, STK32C, STK36, STOML2, STRA13, STRIP1, STX17, STX2, STX4, STX5, STX8, STXBP4, STYXL1, SUFU, SUGT1,
SULT1A1, SUMF2, SUMO1P3, SUOX, SUPT20H, SUPT3H, SUPT7L, SUPV3L1, SURF1, SURF2, SVBP, SVIP, SWI5, SWT1, SYCE3, SYF2, SYNE1, SYNGR2, SYS1, SYS1-DBNDD2, SYT11, SYTL1, SYVN1, TACO1, TACSTD2,
TAF12, TAF13, TAF1C, TAF2, TAF4B, TAF5, TAF6, TAF6L, TAF7, TAF8, TAMM41, TANGO6, TAPBPL, TARBP1, TARBP2, TARS2, TAS1R1, TAS2R30, TAS2R60, TASL, TASP1, TATDN1, TAX1BP3, TBC1D10C, TBC1D13,
TBC1D17, TBC1D25, TBC1D31, TBC1D32, TBC1D4, TBC1D7, TBCB, TBCC, TBCCD1, TBCD, TBCE, TBCEL, TBCK, TBL3, TBX6, TCAIM, TCEAL1, TCEAL3, TCEAL8, TCEAL9, TCEANC2, TCF3, TCFL5, TCHP, TCOF1,
TCP1, TCTN3, TDP2, TECPR1, TEDC1, TEFM, TEKT4P2, TELO2, TEPSIN, TERF1, TERF2, TERF2IP, TESK1, TESK2, TESMIN, TEX14, TEX22, TEX261, TFB1M, TFDP2, TFIP11, TFPT, TGDS, THADA, THAP5,
THAP7, THAP7-AS1, THAP8, THBD, THBS3, THEM4, THEM6, THOC5, THOC6, THOP1, THSD1P1, THUMPD3, THYN1, TICAM1, TICAM2, TIGD1, TIGD2, TIGD5, TIGD7, TIMCC, TIMM10, TIMM10B, TIMM13, TIMM17A, TIMM17B,
TIMM22, TIMM23, TIMM29, TIMM44, TIMM50, TIMM8A, TIMM8B, TIMM9, TIMMDC1, TIMP1, TIPE1, TIPIN, TK1, TLE5, TLNRD1, TLR10, TLR5, TLR6, TMA7, TMCO4, TMED3, TMED4, TMED9, TMEM101, TMEM102,
TMEM105, TMEM106A, TMEM106B, TMEM106C, TMEM107, TMEM120A, TMEM120B, TMEM126B, TMEM128, TMEM138, TMEM141, TMEM144, TMEM147, TMEM14C, TMEM156, TMEM160, TMEM167A, TMEM169, TMEM176A, TMEM177, TMEM18, TMEM184B, TMEM185B, TMEM192, TMEM203,
TMEM208, TMEM209, TMEM214, TMEM216, TMEM218, TMEM219, TMEM229B, TMEM234, TMEM238, TMEM250, TMEM253, TMEM35B, TMEM39B, TMEM41A, TMEM42, TMEM43, TMEM50B, TMEM53, TMEM59, TMEM62, TMEM79, TMEM80, TMEM8B, TMEM9, TMEM91,
TMEM94, TMOD4, TMSB10, TMSB15B, TMSB4X, TMT1A, TMT1B, TMTC3, TMUB2, TNFAIP1, TNFAIP2, TNFRSF10C, TNFRSF14, TNFRSF1B, TNFSF14, TNFSF15, TNNI2, TOB2P1, TOE1, TOGARAM1, TOMM22, TOMM40, TOMM6, TOMM7, TONSL,
TOP1MT, TOPBP1, TOR3A, TOR4A, TP53, TP53I11, TP53I13, TP53I3, TP53INP1, TP53TG1, TPGS1, TPGS2, TPK1, TPPP3, TPR, TPRG1L, TPRKB, TPRN, TRADD, TRAF1, TRAF3IP2, TRAF7, TRAIP, TRANK1, TRAP1,
TRAPPC1, TRAPPC13, TRAPPC2, TRAPPC2B, TRAPPC2L, TRAPPC4, TRAPPC5, TRAPPC6A, TRAPPC6B, TRIB1, TRIM21, TRIM23, TRIM3, TRIM32, TRIM37, TRIM46, TRIM55, TRIM58, TRIM65, TRIM68, TRIM71, TRIP13, TRIP4, TRIP6, TRMT10B,
TRMT11, TRMT112, TRMT13, TRMT1L, TRMT2A, TRMT2B, TRMT44, TRMT5, TRMT6, TRMT61A, TRMT61B, TRMU, TRNAU1AP, TROAP, TRPT1, TRPV2, TRUB1, TRUB2, TSACC, TSC2, TSC22D1, TSEN2, TSFM, TSGA10, TSLIG1,
TSLIG3A, TSLIG3C, TSNARE1, TSPAN17, TSPAN2, TSPAN31, TSPAN32, TSPAN33, TSPAN4, TSPYL4, TSR2, TSSC4, TSSK6, TST, TTC1, TTC19, TTC21B, TTC23, TTC27, TTC31, TTC38, TTC4, TTC5, TTC9C, TTI2,
TTK, TTLL11, TTLL12, TTLL3, TTLL5, TTYH2, TUBA1A, TUBA1B, TUBA1C, TUBB4B, TUBB6, TUBGCP4, TUBGCP5, TUFM, TUT1, TVP23B, TWNK, TWSG1, TXLNG, TXN, TXNDC16, TXNDC17, TXNIP, TXNL4B, TXNRD2,
TYK2, TYMP, TYMS, TYMSOS, TYW1, TYW1B, TYW2, TYW3, TYW5, U2AF1L4, UAP1, UAP1L1, UBA52, UBA7, UBALD2, UBB, UBC, UBE2A, UBE2C, UBE2D3, UBE2D4, UBE2Q1, UBE2Q2, UBFD1, UBL4A,
UBL5, UBL7, UBLCP1, UBR4, UBR7, UBXN8, UCHL3, UCK1, UEVLD, UFC1, UFD1, UFM1, UFSP1, UFSP2, UGDH, ULK2, ULK4, UNC119, UNC13D, UNC45A, UNC50, UNG, UNKL, UPF3A, UPF3B,
UPK3A, UQCC1, UQCC2, UQCR10, UQCR11, UQCRB, UQCRBP1, UQCRC2, UQCRH, UQCRQ, URGCP, UROD, UROS, USE1, USF2, USP1, USP19, USP21, USP27X, USP30, USP34, USP36, USP40, USP42, USP45,
USP49, USP5, UTP14A, UTP14C, UTP15, UTP20, UTP25, UVSSA, VAMP1, VAMP2, VAMP4, VASN, VAT1, VCF2, VCPKMT, VEGFB, VEZT, VIPAS39, VKORC1, VKORC1L1, VMA12, VMA21, VMA22, VNN1, VNN3P,
VPS11, VPS13D, VPS16, VPS25, VPS28, VPS33A, VPS35L, VPS45, VPS72, VRK2, VRK3, VSIG10, VSTM1, VWA5A, WARS1, WARS2, WAS, WASH2P, WASHC2A, WASHC2C, WASHC3, WASHC5, WBP1, WBP2, WBP2NL,
WDCP, WDHD1, WDPCP, WDR13, WDR18, WDR24, WDR25, WDR4, WDR54, WDR55, WDR59, WDR6, WDR62, WDR7, WDR70, WDR76, WDR83, WDR87, WDR90, WDR91, WDTC1, WIPI1, WNT5B, WRAP53, WRAP73,
WWC2, WWC2-AS2, WWOX, XAB2, XAF1, XKR5, XKR8, XKR9, XPC, XPNPEP3, XPO5, XPOT, XPR1, XRCC1, XRCC4, XRCC6, XRN2, XTBD1, XYLB, XYLT2, YAE1, YARS1, YARS2, YBEY, YIF1A,
YIF1B, YIPF1, YIPF2, YIPF3, YJU2, YJU2B, YPEL3, YY1AP1, ZBED5, ZBED8, ZBED8L, ZBTB18, ZBTB20, ZBTB21, ZBTB26, ZBTB3, ZBTB37, ZBTB39, ZBTB49, ZBTB7A, ZC3H12D, ZC3H14, ZC3H6, ZC3H8, ZC3HAV1L,
ZC3HC1, ZCCHC3, ZCCHC4, ZCCHC7, ZCCHC9, ZDHHC12, ZDHHC14, ZDHHC18, ZDHHC24, ZDHHC8, ZFAND1, ZFAND2B, ZFAT, ZFHX3, ZFP14, ZFP30, ZFP41, ZFP62, ZFP64, ZFP69, ZFP82, ZFP90, ZFP92, ZFYVE19, ZGRF1,
ZKSCAN4, ZMAT1, ZMAT2, ZMAT5, ZMPSTE24, ZMYM2, ZMYM3, ZMYND11, ZMYND12, ZNF100, ZNF101, ZNF132, ZNF133, ZNF138, ZNF14, ZNF140, ZNF142, ZNF155, ZNF16, ZNF160, ZNF17, ZNF174, ZNF175, ZNF182, ZNF189,
ZNF197, ZNF2, ZNF20, ZNF200, ZNF202, ZNF205, ZNF211, ZNF213, ZNF217, ZNF219, ZNF22, ZNF22-AS1, ZNF223, ZNF224, ZNF225, ZNF226, ZNF227, ZNF23, ZNF234, ZNF252P, ZNF252P-AS1, ZNF256, ZNF260, ZNF264, ZNF266,
ZNF268, ZNF274, ZNF275, ZNF28, ZNF280C, ZNF282, ZNF283, ZNF3, ZNF302, ZNF304, ZNF318, ZNF319, ZNF322, ZNF324, ZNF329, ZNF333, ZNF337, ZNF33A, ZNF33B, ZNF34, ZNF343, ZNF345, ZNF35, ZNF354B, ZNF354C,
ZNF37A, ZNF37BP, ZNF385A, ZNF397, ZNF398, ZNF414, ZNF416, ZNF417, ZNF420, ZNF425, ZNF426, ZNF428, ZNF43, ZNF431, ZNF436, ZNF436-AS1, ZNF440, ZNF441, ZNF444, ZNF45, ZNF467, ZNF468, ZNF473, ZNF48, ZNF480,
ZNF486, ZNF487, ZNF492, ZNF493, ZNF496, ZNF500, ZNF503, ZNF503-AS2, ZNF506, ZNF510, ZNF517, ZNF518A, ZNF518B, ZNF519, ZNF524, ZNF530, ZNF543, ZNF546, ZNF547, ZNF548, ZNF549, ZNF552, ZNF557, ZNF559, ZNF559-ZNF177,
ZNF561, ZNF567, ZNF57, ZNF574, ZNF576, ZNF580, ZNF581, ZNF583, ZNF584, ZNF585B, ZNF587, ZNF589, ZNF593, ZNF594, ZNF596, ZNF600, ZNF606, ZNF613, ZNF614, ZNF615, ZNF616, ZNF619, ZNF623, ZNF624, ZNF627,
ZNF628, ZNF629, ZNF630, ZNF649, ZNF655, ZNF669, ZNF671, ZNF674, ZNF684, ZNF688, ZNF69, ZNF691, ZNF692, ZNF696, ZNF70, ZNF701, ZNF702P, ZNF703, ZNF707, ZNF71, ZNF714, ZNF724, ZNF726, ZNF738, ZNF74,
ZNF740, ZNF746, ZNF747, ZNF749, ZNF75A, ZNF761, ZNF764, ZNF765, ZNF767P, ZNF768, ZNF77, ZNF771, ZNF772, ZNF773, ZNF776, ZNF777, ZNF778, ZNF782, ZNF783, ZNF784, ZNF785, ZNF786, ZNF788P, ZNF79, ZNF790,
ZNF792, ZNF799, ZNF8, ZNF805, ZNF808, ZNF81, ZNF814, ZNF815P, ZNF821, ZNF823, ZNF830, ZNF836, ZNF837, ZNF839, ZNF841, ZNF844, ZNF845, ZNF846, ZNF850, ZNF862, ZNF875, ZNF879, ZNF90, ZNG1A, ZNG1B,
ZNG1C, ZNG1E, ZNHIT1, ZNHIT2, ZNHIT3, ZP3, ZPR1, ZSCAN12, ZSCAN21, ZSCAN22, ZSCAN26, ZSCAN29, ZSCAN32, ZSCAN9, ZSWIM3, ZSWIM4, ZSWIM7, ZW10, ZWINT, ZXDA, ZYG11B
